# MAML3

Organism: Homo sapiens
Source: miEAA, TransmiR Transcription factors precursor

microRNAs (2):
hsa-mir-218-2, hsa-mir-4289
